# positive regulation of protein targeting to membrane (GO:0090314)

Organism: Drosophila melanogaster
Source: FlyEnrichr library GO Biological Process GeneRIF Predicted zscore
Set type: genes predicted for the term from their co-expression with genes already linked to it

Genes (24):
- pod1 (pod1 coronin)
- Wnt5 (Wnt oncogene analog 5)
- ed (echinoid)
- pon (partner of numb)
- nkd (naked cuticle)
- Ino80 (INO80 complex subunit)
- wg (wingless)
- fj (four-jointed)
- Cep135 (Centrosomal protein 135kDa)
- Psi (P-element somatic inhibitor)
- CtBP (C-terminal Binding Protein)
- trn (tartan)
- Inx2 (Innexin 2)
- pzg (putzig)
- Inx3 (Innexin 3)
- Lam (Lamin)
- shg (shotgun)
- N (Notch)
- rump (rumpelstiltskin)
- jing (jing)
- robo2 (roundabout 2)
- ci (cubitus interruptus)
- Tollo (tollo)
- PlexB (Plexin B)
